Organism: Caenorhabditis elegans
Source: WormBase development annotations

Genes expressed at this stage (2):
- mir-228 (ncRNA): WBPaper00045768
- Y56A3A.16 (Rubicon Homology domain-containing protein): WBPaper00059161

Life stage: 5-days post-L4 adult hermaphrodite Ce
At 20 Centigrade: 5-6 days after L4-adult molt. 8-9 days after first cleavage.
Identifier: WBls:0000068
Parent terms: is a occurrent; is a C. elegans life stage occurring during adulthood; part of adult hermaphrodite Ce
